Organism: Xenopus laevis
Source: Alliance of Genome Resources disease annotations
Evidence codes: IEA electronic annotation

Associated genes (2):
- kl.L (klotho L homeolog): implicated via orthology, IEA based on KL (Hsa)
- kl.S (klotho S homeolog): implicated via orthology, IEA based on KL (Hsa)

Disease: intracranial embolism
Blocking of a blood vessel in the SKULL by an EMBOLUS which can be a blood clot (THROMBUS) or other undissolved material in the blood stream. Most emboli are of cardiac origin and are associated with HEART DISEASES. Other non-cardiac sources of emboli are usually associated with VASCULAR DISEASES.
Identifier: DOID:4372
Synonyms: Brain Emboli; Brain Embolism; Brain Embolus; Cerebral Emboli; Cerebral Embolism; Cerebral embolism with cerebral infarction
Parent terms: is a cerebrovascular disease; is a Intracranial Embolism and Thrombosis
